PC(20:3(8Z,11Z,14Z)/20:2(11Z,14Z))
Homo sapiens, Harmonizome dataset HMDB Metabolites of Enzymes

Link: http://www.hmdb.ca/metabolites/HMDB08407
Set type: metabolite
Association: protein-metabolite associations by manual literature curation
Measurement: association by literature curation

Genes (77):
PITPNM2, PLD1, PLSCR1, LRAT, ATP8A1, ABCB4, ATP11B, LPCAT2, PLA2G2A, PITPNM1, PCTP, PLA2G15, PLSCR5, ATP11A, BDH1, PLA2G4F, ATP10D, ATP10A, LCAT, LYPLA1, PLTP, PLA2G12B, PLA2G2E, PLSCR2, PLA2G12A,
PNPLA6, SGMS1, ATP11C, PLD4, PLD2, PEBP1, LPCAT3, PLA2G4A, PEMT, PLA2G4D, PLA2G2D, CEPT1, PLB1, PCYT1B, CLC, PLD6, PLA2G4E, PCYT1A, ATP9A, PLCD3, PLA2G4B, PLA2G1B, ATP10B, PLA2G5, PTDSS1,
CHPT1, SGMS2, PITPNA, CHKA, PLA2G2C, PLD3, MOGAT2, APOA5, LPCAT1, PLSCR4, PITPNB, ATP8B4, ATP8B2, ATP8B1, PLA2G3, PITPNM3, PLSCR3, PLA2G4C, ARFGAP1, ATP8B3, LYPLA2, PLA2G2F, ATP8A2, PLA2G10, SCGB1A1,
PEBP4, PLA2G6
